GO term: L-aminoadipate-semialdehyde dehydrogenase [NAD(P)+] activity
Species: Schizosaccharomyces pombe
Database: Gene Ontology annotations
Description: Catalysis of the reaction: (S)-2-amino-6-oxohexanoate + NAD(P)+ + H2O = L-2-aminoadipate + NAD(P)H + 2 H+.
Identifier: GO:0004043
Synonyms: L-aminoadipate-semialdehyde dehydrogenase activity
Parent terms: is a aldehyde dehydrogenase [NAD(P)+] activity
Aspect: molecular function
Evidence codes: IBA biological aspect of ancestor; IDA direct assay; IEA electronic annotation; IMP mutant phenotype; ISS sequence or structural similarity

Genes annotated directly (1):
- lys1 (aminoadipate-semialdehyde dehydrogenase): enables, IDA PMID:15546125; IMP PMID:8350245; IMP (part of L-lysine biosynthetic process) PMID:8590464; IEA; 2 more
